Organism: Macaca mulatta
Source: Gene Ontology annotations
Aspect: molecular function
Evidence codes: IBA biological aspect of ancestor; ISS sequence or structural similarity

Genes annotated directly (2):
- CRHR1: enables, IBA; ISS
- CRHR2: enables, IBA

GO term: corticotropin-releasing hormone receptor activity
Combining with corticotropin-releasing hormone and transmitting the signal to initiate a change in cell activity.
Identifier: GO:0043404
Synonyms: adrenocorticotropin-releasing hormone receptor activity; corticotropin-releasing factor receptor activity; CRF receptor activity; CRH receptor activity
Parent terms: is a signaling receptor activity
